intracellular phosphate ion homeostasis
Candida parapsilosis CDC317, Gene Ontology annotations

A homeostatic process involved in the maintenance of a steady state level of phosphate ions within a cell.

Identifier: GO:0030643
Synonyms: cellular phosphate ion homeostasis; intracellular Pi homeostasis
Parent terms: is a phosphate ion homeostasis; is a intracellular chemical homeostasis
Aspect: biological process
Evidence codes: IEA electronic annotation

Genes annotated directly (1):
- CPAR2_100490 (uncharacterized protein): acts upstream of or within, IEA
